Gene list: cdtl-7
Species: Caenorhabditis elegans
Database: WormEnrichr library Gene Interaction Hubs BioGRID 2018
Set type: interaction partners of the named gene

Genes (11):
egl-15 vab-1 mig-2 ark-1 bar-1 lin-12 ced-10 clk-2 daf-2 let-23 let-756
